Relations of Homo sapiens FGFR2 in curated interaction databases, through Pathway Commons

FGFR2 interacts with ABCE1 (IntAct/BioGRID) [PMID 35384245]; ABHD10 (IntAct/BioGRID) [PMID 35384245]; ACBD3 (IntAct/BioGRID) [PMID 35384245]; AGFG1 (IntAct/BioGRID) [PMID 35384245]; AIF1L (IntAct/BioGRID) [PMID 35384245]; ANOS1 (IntAct/BioGRID) [PMID 19696444]; APBB1 (IntAct/BioGRID) [PMID 35384245]; APBB2 (IntAct/BioGRID) [PMID 35384245]; APP (BioGRID) [PMID 21832049]; ARF6 (BioGRID) [PMID 33961781]; ATAD3A (IntAct/BioGRID) [PMID 35384245]; ATAD3B (IntAct/BioGRID) [PMID 33961781, 35384245]; BANF1 (IntAct/BioGRID) [PMID 35384245]; BCAR1 (BioGRID) [PMID 36736316]; BCL11A (IntAct/BioGRID) [PMID 28514442, 33961781]; BEX1 (IntAct/BioGRID) [PMID 25640309]; BEX2 (IntAct/BioGRID) [PMID 25640309]; C19orf18 (BioGRID) [PMID 33961781]; C8orf74 (IntAct/BioGRID) [PMID 26186194, 28514442, 33961781]; CACNA1D (HPRD) [PMID 11292657]; CALM1 (BioGRID) [PMID 35384245]; CALM2 (IntAct/BioGRID) [PMID 35384245]; CALM3 (BioGRID) [PMID 35384245]; CANX (IntAct/BioGRID) [PMID 35384245]; CBL (BioGRID/HPRD) [PMID 15190072].
FGFR2 interacts with CCDC120 (IntAct/BioGRID) [PMID 28514442, 33961781]; CCDC88A (IntAct/BioGRID) [PMID 35384245]; CCN2 (IntAct) [PMID 23142580]; CD44 (IntAct/BioGRID) [PMID 28514442, 33961781]; CD83 (IntAct/BioGRID) [PMID 28514442]; CDC37 (IntAct/BioGRID) [PMID 35384245]; CDCA3 (IntAct/BioGRID) [PMID 35384245]; CEP192 (BioGRID) [PMID 36736316]; CEP295 (IntAct/BioGRID) [PMID 28514442, 33961781]; CHERP (IntAct/BioGRID) [PMID 28514442, 33961781]; CLEC4A (BioGRID) [PMID 33961781]; CLINT1 (IntAct/BioGRID) [PMID 35384245]; COPZ1 (IntAct/BioGRID) [PMID 35384245]; CPD (IntAct/BioGRID) [PMID 35384245]; CRLF2 (BioGRID) [PMID 33961781]; CTDSP1 (IntAct/BioGRID) [PMID 28065597]; CTDSPL (IntAct/BioGRID) [PMID 28065597]; DCAF4 (BioGRID) [PMID 30945288]; DDX27 (IntAct/BioGRID) [PMID 35384245]; DDX39B (IntAct/BioGRID) [PMID 35384245]; DLG5 (IntAct/BioGRID) [PMID 35384245]; DNAJC30 (IntAct/BioGRID) [PMID 28514442, 33961781]; DNM2 (BioGRID) [PMID 36736316]; DNM3 (BioGRID) [PMID 36736316]; DSG2 (IntAct/BioGRID) [PMID 35384245].
FGFR2 interacts with DST (IntAct/BioGRID) [PMID 35384245]; DUSP14 (IntAct/BioGRID) [PMID 28065597]; EDAR (BioGRID) [PMID 33961781]; EPHA2 (IntAct/BioGRID) [PMID 35384245]; EPHA4 (BioGRID/HPRD) [PMID 16365308]; ERBB2 (BioGRID) [PMID 30898150]; ERBIN (IntAct/BioGRID) [PMID 35384245]; ERRFI1 (IntAct/BioGRID) [PMID 25640309]; FAM135A (IntAct/BioGRID) [PMID 35384245]; FAM171B (IntAct/BioGRID) [PMID 28514442, 33961781]; FANCI (IntAct/BioGRID) [PMID 35384245]; FBXO2 (BioGRID) [PMID 33961781]; FBXO7 (BioGRID) [PMID 27503909]; FCGRT (IntAct/BioGRID) [PMID 28514442, 33961781]; FGF1 (BIND/IntAct/DIP/BioGRID/HPRD) [PMID 1697263, 7499435, 8576175, 8663044, 9700203, 10339576 and 7 more]; FGF10 (BIND/IntAct/DIP/BioGRID) [PMID 9582367, 10339576, 12591959, 18199118, 25241761]; FGF17 (BioGRID/HPRD) [PMID 10751172, 18199118]; FGF18 (HPRD) [PMID 10751172]; FGF2 (BIND/IntAct/DIP/BioGRID) [PMID 1697263, 9700203, 10830168, 10950949, 11121055, 11390973 and 7 more]; FGF23 (IntAct/BioGRID/HPRD) [PMID 12032146, 25241761]; FGF3 (DIP/BioGRID/HPRD) [PMID 8663044, 18199118]; FGF4 (IntAct/HPRD) [PMID 8663044, 9700203]; FGF5 (IntAct/BioGRID/HPRD) [PMID 11876253, 18199118, 25241761]; FGF6 (DIP/BioGRID/HPRD) [PMID 8663044, 11121055, 18199118]; FGF7 (IntAct/DIP/BioGRID/HPRD) [PMID 1309608, 7499435, 7687739, 8663044, 9582367, 10339576 and 3 more].
FGFR2 interacts with FGF8 (IntAct/BioGRID/HPRD) [PMID 8663044, 18199118, 25241761]; FGF9 (DIP/BioGRID/HPRD) [PMID 8576175, 11121055, 18199118]; FGFR1 (IntAct/BioGRID) [PMID 28514442, 33961781, 35384245]; FGFR3 (IntAct/DIP/BioGRID) [PMID 23972473, 28514442, 33961781]; FLOT2 (IntAct/BioGRID) [PMID 35384245]; FRS2 (IntAct/BioGRID) [PMID 15629145, 21596750, 35384245]; FYN (BioGRID/HPRD) [PMID 15190072]; GAPVD1 (IntAct/BioGRID) [PMID 28514442, 33961781]; GGA2 (IntAct/BioGRID) [PMID 35384245]; GGA3 (IntAct/BioGRID) [PMID 35384245]; GLCE (IntAct/BioGRID) [PMID 25640309]; GOLGA3 (IntAct/BioGRID) [PMID 28514442, 33961781]; GOLGA5 (IntAct/BioGRID) [PMID 35384245]; GOPC (IntAct/BioGRID) [PMID 35384245]; GPRIN3 (IntAct/BioGRID) [PMID 35384245]; GRB2 (IntAct/DIP/BioGRID) [PMID 22726438, 24440983, 35384245]; HADHA (IntAct/BioGRID) [PMID 35384245]; HADHB (IntAct/BioGRID) [PMID 35384245]; HEXIM1 (BioGRID) [PMID 29845934]; HGS (IntAct/BioGRID) [PMID 19362549, 35384245]; HLA-A (IntAct/BioGRID) [PMID 35384245]; HMGB2 (IntAct/BioGRID) [PMID 35384245]; HOXC6 (IntAct/BioGRID) [PMID 25640309]; HSPA1A (BioGRID) [PMID 35384245]; HSPA1B (BioGRID) [PMID 35384245].
FGFR2 interacts with HSPA7 (BioGRID) [PMID 35384245]; IFFO2 (IntAct/BioGRID) [PMID 28514442, 33961781]; IFITM1 (BioGRID) [PMID 34709727]; IFNAR1 (BioGRID) [PMID 33961781]; IGF2R (IntAct/BioGRID) [PMID 35384245]; IL32 (BioGRID) [PMID 33961781]; IL3RA (BioGRID) [PMID 33961781]; IP6K1 (IntAct/BioGRID) [PMID 28514442, 33961781]; ITGA5 (BioGRID/HPRD) [PMID 15728256]; ITSN2 (IntAct/BioGRID) [PMID 35384245]; IWS1 (BioGRID) [PMID 24462114]; JPH1 (IntAct/BioGRID) [PMID 35384245]; KIDINS220 (IntAct/BioGRID) [PMID 28514442, 33961781, 35384245]; KLB (BioGRID) [PMID 17623664]; LANCL1 (IntAct/BioGRID) [PMID 35384245]; LAPTM4B (IntAct) [PMID 25594178]; LARP7 (BioGRID) [PMID 29845934]; LGALS3BP (IntAct/BioGRID) [PMID 35384245]; LIG3 (IntAct) [PMID 31585087]; LITAF (IntAct/BioGRID) [PMID 28514442, 33961781]; LRRIQ1 (IntAct/BioGRID) [PMID 28514442, 33961781]; LRRK1 (IntAct/BioGRID) [PMID 24947832, 29513927]; LYN (BioGRID/HPRD) [PMID 15190072]; M6PR (IntAct/BioGRID) [PMID 35384245]; MARCHF1 (BioGRID) [PMID 33961781].
FGFR2 interacts with MB21D2 (IntAct/BioGRID) [PMID 35384245]; MMP14 (IntAct/DIP) [PMID 20798051]; MON2 (IntAct/BioGRID) [PMID 35384245]; MORF4L1 (BioGRID) [PMID 24462114]; MPRIP (IntAct/BioGRID) [PMID 35384245]; MRAP2 (IntAct/BioGRID) [PMID 28514442, 33961781]; MRTO4 (IntAct/BioGRID) [PMID 35384245]; MTA3 (IntAct/BioGRID) [PMID 25640309]; MTMR3 (IntAct/BioGRID) [PMID 28065597]; MTMR6 (IntAct/BioGRID) [PMID 35384245]; MTMR9 (IntAct/BioGRID) [PMID 35384245]; NECTIN1 (BioGRID) [PMID 22955284]; NEDD4 (BioGRID) [PMID 19953087]; NTPCR (IntAct/BioGRID) [PMID 35384245]; OCRL (IntAct/BioGRID) [PMID 35384245]; PAK4 (HPRD) [PMID 12529371]; PDLIM2 (IntAct/BioGRID) [PMID 25640309]; PDXDC1 (IntAct/BioGRID) [PMID 35384245]; PFKP (IntAct/BioGRID) [PMID 35384245]; PGR (BioGRID) [PMID 21464042]; PIK3R1 (IntAct/BioGRID) [PMID 18374639, 35384245]; PIK3R2 (IntAct/BioGRID) [PMID 35384245]; PKM (IntAct) [PMID 24606918]; PKP4 (IntAct/BioGRID) [PMID 28514442, 33961781]; PLCG1 (IntAct/DIP/BioGRID/HPRD) [PMID 7999363, 15629145, 24440983, 25241761, 35384245, 36736316].
FGFR2 interacts with POLDIP2 (IntAct/BioGRID) [PMID 35384245]; POLDIP3 (IntAct/BioGRID) [PMID 35384245]; PPM1A (IntAct/BioGRID) [PMID 21988832]; PRKDC (IntAct/BioGRID) [PMID 35384245]; PTBP1 (BioGRID) [PMID 24462114]; PTK2B (HPRD) [PMID 15105428]; PTPN11 (IntAct/BioGRID) [PMID 28065597, 35384245]; PTPN12 (IntAct/BioGRID) [PMID 28065597]; PTPN6 (IntAct/BioGRID) [PMID 12887919, 28065597]; PTPRR (IntAct/BioGRID) [PMID 28065597]; RAB11FIP5 (IntAct/BioGRID) [PMID 35384245]; RAET1E (IntAct/BioGRID) [PMID 28514442, 33961781]; RASL10B (IntAct/BioGRID) [PMID 25640309]; RBM14 (IntAct/BioGRID) [PMID 35384245]; RBM8A (IntAct/BioGRID) [PMID 35384245]; RCC1 (IntAct/BioGRID) [PMID 35384245]; RHOBTB2 (IntAct/BioGRID) [PMID 25640309]; RNF149 (BioGRID) [PMID 33961781]; RPL38 (IntAct) [PMID 31585087]; RPS6KA1 (IntAct/BioGRID) [PMID 28514442, 35384245]; RPS6KA2 (IntAct/BioGRID) [PMID 28514442, 33961781]; RPS6KA3 (IntAct/BioGRID) [PMID 28514442, 32707033, 33961781, 35384245]; RRM2B (IntAct/BioGRID) [PMID 35384245]; RYK (BioGRID) [PMID 33961781]; S100A14 (IntAct/BioGRID) [PMID 25640309].
FGFR2 interacts with SAFB (IntAct/BioGRID) [PMID 35384245]; SCYL2 (IntAct/BioGRID) [PMID 35384245]; SDC2 (IntAct/BioGRID) [PMID 28514442, 33961781]; SDC4 (BioGRID) [PMID 33961781]; SEC24B (IntAct/BioGRID) [PMID 35384245]; SEH1L (BioGRID) [PMID 36736316]; SETD2 (BioGRID) [PMID 24462114]; SHC1 (BioGRID) [PMID 18840094]; SIGLECL1 (IntAct/BioGRID) [PMID 28514442, 33961781]; SLC6A15 (IntAct/BioGRID) [PMID 35384245]; SLC9A6 (IntAct/BioGRID) [PMID 28514442]; SMAP2 (IntAct/BioGRID) [PMID 35384245]; SNX22 (IntAct/BioGRID) [PMID 28514442, 33961781]; SNX24 (IntAct/BioGRID) [PMID 28514442, 33961781]; SRC (BioGRID) [PMID 18840094]; SRF (BioGRID) [PMID 10753652]; SRSF10 (IntAct/BioGRID) [PMID 35384245]; SRSF9 (IntAct/BioGRID) [PMID 35384245]; SSRP1 (IntAct/BioGRID) [PMID 35384245]; STAM (IntAct/BioGRID) [PMID 35384245]; STAM2 (IntAct/BioGRID) [PMID 35384245]; STAT3 (BioGRID) [PMID 20388777]; STAT5A (BioGRID) [PMID 21464042]; STAT5B (BioGRID) [PMID 21464042]; STEAP3 (IntAct/BioGRID) [PMID 35384245].
FGFR2 interacts with SUPT16H (IntAct/BioGRID) [PMID 35384245]; SYNRG (IntAct/BioGRID) [PMID 35384245]; TFAM (IntAct/BioGRID) [PMID 35384245]; TFF1 (IntAct/BioGRID) [PMID 25640309]; TIMP1 (IntAct/BioGRID) [PMID 28514442, 33961781]; TMEM130 (BioGRID) [PMID 33961781]; TMEM30B (IntAct/BioGRID) [PMID 28514442, 33961781]; TOP3B (BioGRID) [PMID 35748872]; TRA2A (IntAct/BioGRID) [PMID 35384245]; TRAPPC8 (IntAct/BioGRID) [PMID 35384245]; TRIOBP (IntAct/BioGRID) [PMID 35384245]; TRIP11 (IntAct/BioGRID) [PMID 35384245]; TSPAN3 (IntAct/BioGRID) [PMID 26186194, 28514442, 33961781]; U2SURP (IntAct/BioGRID) [PMID 28514442, 33961781]; UBE4A (IntAct/BioGRID) [PMID 28514442, 33961781]; UBR4 (IntAct/BioGRID) [PMID 35384245]; UBXN4 (IntAct/BioGRID) [PMID 28514442, 33961781]; USP6NL (IntAct/BioGRID) [PMID 35384245]; USP8 (IntAct/BioGRID) [PMID 35384245]; VANGL1 (IntAct/BioGRID) [PMID 35384245]; WASHC2A (IntAct/BioGRID) [PMID 35384245]; WDR26 (BioGRID) [PMID 36736316]; WDR6 (IntAct/BioGRID) [PMID 35384245]; XPR1 (IntAct/BioGRID) [PMID 28514442, 33961781, 35384245]; XRCC6 (IntAct/BioGRID) [PMID 35384245].
FGFR2 interacts with YWHAB (BioGRID) [PMID 36736316]; YWHAZ (IntAct) [PMID 18332103]; ZFYVE16 (IntAct/BioGRID) [PMID 35384245]; ZFYVE9 (IntAct/BioGRID) [PMID 35384245]; ZNF326 (IntAct/BioGRID) [PMID 35384245]; ZSCAN18 (IntAct/BioGRID) [PMID 35384245].
FGFR2 is in a complex with CBL (CORUM) [PMID 15190072]; FYN (CORUM) [PMID 15190072]; LYN (CORUM) [PMID 15190072].